Disease: spermatogenic failure 57
Species: Homo sapiens
Database: Rat Genome Database disease ontology annotations
Description: A spermatogenic failure characterized by male infertility due to error-prone meiosis of germ cells and spermatogenic arrest at the late pachytene stage that has material basis in homozygous or compound heterozygous mutation in the PNLDC1 gene on chromosome 6q25.3.
Identifier: DOID:0112338
Synonyms: SPGF57
Parent terms: is a autosomal recessive disease; is a spermatogenic failure
Evidence codes: IAGP association of genotype and phenotype

Genes annotated directly (39):
- FANCM (FA complementation group M): IAGP from ClinVar PMID:18414213
- OTX2 (orthodenticle homeobox 2): IAGP from ClinVar PMID:22715480
- MAP2K1 (mitogen-activated protein kinase kinase 1): IAGP from ClinVar PMID:29493581
- MCMDC2 (minichromosome maintenance domain containing 2): IAGP from ClinVar PMID:25741868
- PROKR2 (prokineticin receptor 2): IAGP from ClinVar PMID:17054399
- KLB (klotho beta): IAGP from ClinVar PMID:25741868
- MRAS (muscle RAS oncogene homolog): IAGP from ClinVar PMID:29493581
- PTPN11 (protein tyrosine phosphatase non-receptor type 11): IAGP from ClinVar PMID:11992261; IAGP from ClinVar PMID:29493581
- TEX15 (testis expressed 15, meiosis and synapsis associated): IAGP from ClinVar PMID:25741868
- TCF12 (transcription factor 12): IAGP from ClinVar PMID:25741868
- PROK2 (prokineticin 2): IAGP from ClinVar PMID:17959774
- GLUD2 (glutamate dehydrogenase 2): IAGP from ClinVar PMID:25741868
- DMRT1 (doublesex and mab-3 related transcription factor 1): IAGP from ClinVar PMID:25741868
- BNC1 (basonuclin zinc finger protein 1): IAGP from ClinVar PMID:25741868
- WT1 (WT1 transcription factor): IAGP from ClinVar PMID:25741868
- PNLDC1 (PARN like ribonuclease domain containing exonuclease 1): IAGP from ClinVar; IAGP from OMIM; IAGP from ClinVar PMID:25741868
- ATRX (ATRX chromatin remodeler): IAGP from ClinVar PMID:25741868
- DNAH7 (dynein axonemal heavy chain 7): IAGP from ClinVar PMID:25741868
- NF1 (neurofibromin 1): IAGP from ClinVar PMID:29493581
- NSMF (NMDA receptor synaptonuclear signaling and neuronal migration factor): IAGP from ClinVar PMID:25741868
- SYCP2 (synaptonemal complex protein 2): IAGP from ClinVar PMID:25741868
- ASZ1 (ankyrin repeat, SAM and basic leucine zipper domain containing 1): IAGP from ClinVar PMID:25741868
- ESX1 (ESX homeobox 1): IAGP from ClinVar PMID:25741868
- SOS1 (SOS Ras/Rac guanine nucleotide exchange factor 1): IAGP from ClinVar PMID:29493581
- SPOCD1 (SPOC domain containing 1): IAGP from ClinVar PMID:25741868
- TUBB3 (tubulin beta 3 class III): IAGP from ClinVar PMID:25741868
- AR (androgen receptor): IAGP from ClinVar PMID:25741868
- FGF8 (fibroblast growth factor 8): IAGP from ClinVar PMID:25741868
- NR5A1 (nuclear receptor subfamily 5 group A member 1): IAGP from ClinVar PMID:25741868
- TEX14 (testis expressed 14, intercellular bridge forming factor): IAGP from ClinVar PMID:25741868
- DCAF12L1 (DDB1 and CUL4 associated factor 12 like 1): IAGP from ClinVar PMID:25741868
- DHX37 (DEAH-box helicase 37): IAGP from ClinVar PMID:25741868
- TGIF2LY (TGFB induced factor homeobox 2 like Y-linked): IAGP from ClinVar PMID:25741868
- LEO1 (LEO1 component of Paf1/RNA polymerase II complex): IAGP from ClinVar PMID:25741868
- HUWE1 (HECT, UBA and WWE domain containing E3 ubiquitin protein ligase 1): IAGP from ClinVar PMID:25741868
- GATA4 (GATA binding protein 4): IAGP from ClinVar PMID:17643447
- LZTR1 (leucine zipper like post translational regulator 1): IAGP from ClinVar PMID:17576681; IAGP from ClinVar PMID:24362817
- RBM5 (RNA binding motif protein 5): IAGP from ClinVar PMID:25741868
- ROS1 (ROS proto-oncogene 1, receptor tyrosine kinase): IAGP from ClinVar PMID:25741868
